Organism: Mus musculus
Source: MSigDB 2026.2.Mm, Mammalian Phenotype Ontology

Members (8):
Adam17, Cyp26b1, Efnb2, Egfr, Egr2, Hbegf, Hras, Idua

Set: MP_ENLARGED_AORTIC_VALVE
an increase in the total area occupied by the aortic valve
Exact source: MP:0010591
